negative regulation of synaptic vesicle recycling
Rattus norvegicus, Gene Ontology annotations

Any process that stops, prevents or reduces the frequency, rate or extent of synaptic vesicle recycling.

Identifier: GO:1903422
Synonyms: down regulation of synaptic vesicle recycling; down-regulation of synaptic vesicle recycling; downregulation of synaptic vesicle recycling
Parent terms: is a negative regulation of transport; is a regulation of synaptic vesicle recycling
Regulates: negatively regulates synaptic vesicle recycling
Child terms with annotated genes: negative regulation of synaptic vesicle endocytosis (1)
Aspect: biological process
Evidence codes: IMP mutant phenotype; ISO sequence orthology

Genes annotated directly (2):
- Cyfip1 (cytoplasmic FMR1 interacting protein 1): involved in, IMP PMID:26843638
- Stx1b (syntaxin 1B): involved in, ISO

Further genes annotated to more specific terms (1):
Syt11
